Organism: Danio rerio
Source: ZFIN single-gene phenotypes, by affected structure or process
Aspect: biological process

Genes whose perturbation gives this phenotype (5):
- dvl2 (dishevelled segment polarity protein 2): (process quality) WT + MO1-dvl2 ZDB-PUB-181212-27
- fzd7a (frizzled class receptor 7a): (process quality) fzd7a<e3/e3> ZDB-PUB-181212-27; (process quality) WT + MO1-fzd7a ZDB-PUB-181212-27
- gja3 (gap junction protein, alpha 3): (process quality) gja3<s226/s226>; s883Tg ZDB-PUB-100806-12
- pbx4 (pre-B-cell leukemia transcription factor 4): (decreased process quality) pbx4<b557/b557> (AB) ZDB-PUB-181026-13
- robo1 (roundabout, axon guidance receptor, homolog 1 (Drosophila)): (decreased process quality) s896Tg; twu26Tg + MO1-robo1 ZDB-PUB-110317-47

Further genes annotated to more specific terms (2):
- rbx1 (ring-box 1, E3 ubiquitin protein ligase)
- wwtr1 (WW domain containing transcription regulator 1)

Phenotype: cardiac muscle tissue morphogenesis
The process in which the anatomical structures of cardiac muscle tissue are generated and organized.
Identifier: GO:0055008
Synonyms: heart muscle morphogenesis
Parent terms: is a muscle tissue morphogenesis; part of heart morphogenesis; part of cardiac muscle tissue development
Child terms with annotated genes: ventricular cardiac muscle tissue morphogenesis (2)
